Structure: transient interhemispheric fibrous ring
Species: Drosophila melanogaster
Database: Alliance of Genome Resources curated wild-type expression
Description: Fibrous structure found at the midline of the pupal brain, between the two mushroom bodies, that has a ring-like morphology when viewed in the sagittal plain (Simon et al., 1998). It is a highly organized structure of characteristic loops and hooks that is formed by four interhemispheric glial cells (Simon et al., 1998; Hitier et al., 2000). It has a scaffolding role, contributing to the organisation of adult brain regions, particularly the central complex (Simon et al., 1998; Hitier et al., 2000). It begins to be formed during third instar larval stage and disappears prior to eclosion (Simon et al., 1998).
Identifier: FBbt:00051435
Synonyms: glial transient interhemispheric fibrous ring; TIFR
Parent terms: is a multicellular structure; part of pupal brain

Genes expressed here (1):
- drl (derailed): (P-stage, in situ reporter) PMID:28675433
